Organism: Homo sapiens
Source: Human Phenotype Ontology gene annotations

Genes with this phenotype in their diseases (1):
- GLI3 (GLI family zinc finger 3): Isolated tibial hemimelia (ORPHA:93322, occasional)

Phenotype: Rudimentary to absent tibiae
Identifier: HP:0006426
Parent terms: is a Aplasia/Hypoplasia of the tibia
